Organism: Mus musculus
Source: DIANA-TarBase v9

Targets supported by HITS-CLIP (8):
Notch3, Lfng, Ece1, Cdc42se1, Ncoa3, Atp5if1, Aff3, Syvn1

microRNA: mmu-miR-1966-3p
